Organism: Homo sapiens
Source: Enrichr library Rummagene signatures
Set type: gene sets mined from supplementary tables of open-access papers
Resource: https://rummagene.com/

Labelled down (1033):
NRSN2, SEMA3G, ANKRD1, CRLS1, PFN2, KRT7, COPG1, ERCC2, FBXW9, CDK5R1, CENPN, OSTC, RHOBTB3, LSM7, PTPRE, EXTL3, MT1X, REXO2, PGAM1, MAP2K1, RPLP1, EFNA4, RBM3, PPP4C, PDGFB,
SLC17A9, ETV1, SHTN1, F2RL1, PRDX4, TRABD, PGAP6, UGDH, SHLD2, MFHAS1, NMT2, HIC1, MAP4K4, NME4, APBB2, EDEM1, CORO1B, TRAF2, SEC24C, CDCA7L, GRAMD1C, WIPI1, AGPS, GMFB, SLC25A22,
TLCD3A, DCUN1D5, DHX32, KDM2B, L3MBTL3, BCAR1, NLN, RHPN2P1, SEC31A, BCKDK, PSEN2, INTS1, TANK, SLC19A1, MTX2, DKK1, KIAA0930, KATNB1, FARP2, G3BP2, CSNK1G2, SSR2, APBA2, PGBD2, HGH1,
RAC3, UQCC5, PGF, PRRC2A, SERPINB8, STARD3NL, CAVIN4, TGFBRAP1, PRKRA, OAT, TPD52L2, CRYBG1, CDC14A, THOC6, PIH1D1, MRPL16, SLFN12L, MPHOSPH6, RGL1, FBXL19, IL17D, ACOT9, CHST7, BPHL, B3GALT6,
NR2F1, EIF4EBP1, OTUD3, SLFN12, SLC35E3, CERK, DCAF7, KRT80, PLOD1, BEND3, ACTG1, PHETA2, DOT1L, LAMC1, ETV4, MZT2A, HPF1, RNF25, KDM1A, MT2A, TGFB1I1, PLEKHJ1, DERA, ANAPC11, AGPAT3,
TGFBR2, TAF5L, BAIAP3, OCIAD2, NTMT1, ADO, CBARP, RIPK2, NAV1, LACTB, MOSPD3, ITGAV, TSPAN13, RAB38, PHGDH, NIPA1, HTR1B, ORAI2, CEP89, MAP1S, AP1B1, GPR176, TPRN, TNFSF18, GPSM1,
RNPS1, ARPC3, B4GALT7, AURKAIP1, RCC1L, P4HA2, PCBP4, GTPBP2, MINAR1, CBL, RNF187, PTBP1, CPTP, MAD2L1BP, MZT2B, GNA11, LYPLA2, STX12, CORO7, TFRC, PSMD13, EGFL7, RASA3, MEX3B, RBM12,
SFXN2, ERGIC1, LRRC42, ITPRIPL1, MAML3, MSANTD3, EDC4, THBS1, NF2, NUP58, HDLBP, SPRING1, SLC7A6OS, NUDCD3, MRM2, PXDN, ELMO3, MRPL55, FABP4, POLR2C, FAR2, ABCA6, TP53, ARHGDIB, N4BP3,
RIC8A, USP31, CTHRC1, P4HA3, IGF2BP2, KLHDC3, ZSWIM6, RASA2, MPST, PTPN1, COPE, RANGAP1, LSM14B, ARL16, ZNF618, P3H4, APMAP, USP22, AVL9, SLC25A43, TST, METTL26, BZW2, MYO1E, PANX1,
CSNK2A2, INPPL1, GNG11, KMT5A, SLC25A24, MARCKS, CHST14, IDH2, ATAD3A, MBD2, ANKRD52, ATF4, CACTIN, HMGA2, NSUN5, ESM1, PSMD9, HES6, CALM3, SOX17, RUNX1, IPO9, REPIN1, FLT1, RNF144B,
GRINA, TOX2, TUBA1A, SNRPB, TSPAN15, SYCE1L, NACC1, SLC2A8, WASF3, NCAPH2, CHCHD1, GEMIN7, MZT1, PMF1, RNF121, PCSK1, NAA40, ELOA, GPR3, DYNLT1, SCN5A, AACS, NEDD8, TPTEP2-CSNK1E, EPB41L2,
YIF1A, RAB1B, ACBD6, COX7A2, APEH, FSCN1, PRPS1, USP46, CCAR2, MTPN, MMP10, SOX4, VEPH1, GORASP2, CDYL2, PFN1, SMARCA5, IPMK, CHRNA1, KNTC1, RPUSD2, CTBP1, TNFRSF12A, AGFG2, NFRKB,
ZFP64, CCNE2, EFNB3, DGCR8, ZCCHC17, GAN, LONRF3, CD274, FANCE, TRAF3, RDX, UBE2S, ZNF267, DNAJC30, NDUFAF3, FYN, GRB10, SLC25A20, GRAPL, MTMR4, PSMD7, GPC2, CITED2, HMG20B, ADGRL4,
CENPX, ZNF207, AGPAT5, ZNF48, MTHFD2, MYO1B, RPL27, CBX8, XPOT, LMNB2, EIF2B2, VDAC2, MPI, EIF5A2, FASTK, TMED3, PAQR4, RASSF2, RHOT2, RALGPS2, SHPK, PPP1CA, SUPT20H, CKAP4, DPF3,
KLHL23, SS18L2, DENR, CARD19, TMEM222, QPCTL, BTG3, ARPC4, SMARCA4, EMG1, OSBPL10, PTPRK, ASPH, HLX, SYNGR3, NUDT16L1, COX8A, PLEKHA8P1, CRACD, NRIP3, CRKL, CDK17, SEC14L1, NOSIP, FAM91A1,
PMM2, MYL6B, ASB1, TRPC4AP, BICD2, ATXN7L3, NES, ABT1, NAA50, DDX52, KSR2, YEATS2, TMEM237, EXOC5, FRMD5, CFAP54, PI4K2B, LRRC3, IPPK, RGCC, EAF1, APLN, PDP1, KLHL25, SND1,
RALB, STX3, ARSJ, INSYN2B, PFDN1, CLPP, KIAA2013, TIMM22, ETFA, NSUN5P2, SEC24D, TOR2A, SLC4A7, MGLL, TRIM27, EPHX4, MRPS21, DCTN5, SSR3, SPOCD1, SEC61G, TAX1BP3, GCN1, SELENOO, ENO1,
ARHGAP29, EMC8, CBFB, COX4I1, MICOS13, MYL12A, KLC2, NUMBL, FASTKD5, ELAVL1, TSPO, CYRIA, MTRFR, ARHGDIA, UBE2D2, FEZ2, DENND10, MRGBP, DPYSL4, SH3TC1, BASP1, MRPL17, AREL1, TXNL4A, E2F4,
PKMYT1, SLC43A3, ANGPTL2, PGK1, TTLL5, SLC52A2, SLC39A13, ANO7, CCZ1B, MAP7D3, PCYT2, MYO6, NUBP2, TNFRSF10A, SLC25A14, SUSD1, CNOT9, ELAPOR2, MAVS, COMTD1, UAP1, PPP2CA, MAD2L2, PHB2, FABP5P3,
RPS2, RNF4, ARFGAP1, PPP2R2A, AKAP12, PIN1, XYLT2, PNMA2, MED22, ME3, FBXL6, SMARCC1, RICTOR, PHEX, DENND10P1, ZMYND19, CPSF6, ACO1, ZNF771, NFE2L3, NR5A2, FNBP1L, VRK1, RFTN1, NAGLU,
PROB1, PRXL2A, RBX1, NIBAN2, PCNX3, TCF12, SMAD1, UBE2J1, WFS1, PIAS4, CPAP, TNFRSF10B, RAD51D, ZNF775, SMS, TRAF7, LRRC14, TCF3, GIMAP4, GBA2, KIFBP, MPP4, MMS19, RPS17, DPF1,
MEX3A, HNRNPF, CDK16, RNF220, ROMO1, PARP4, CGREF1, LYPLA1, NDUFA1, VPS33B, CDCA4, RCN1, HUS1, NDUFA11, HDHD5, GBE1, POMK, ADAM9, UBL4A, TMED2, SLC38A1, TP53RK, PKIG, SNX11, PEG10,
ROBO4, MYL12B, SPRY4, USP13, ARF4, PRDM4, NMB, WASHC4, S100A16, EPOP, OST4, MUS81, MRPS34, TRIM16L, CLINT1, PLIN3, HHIP, STC2, PMF1-BGLAP, MGAT5B, PRSS23, UHRF1, TMEM203, CXCL3, KIT,
MRPL23, HPS6, ALKBH5, TMEM250, SLX9, STK10, MERTK, ADRM1, UBE2NL, PACSIN3, SEC23A, CNPY2, CDH2, ARHGAP24, DLL4, FAM124B, LAMA4, CNN2, WDR54, HSDL1, POLE, CCDC71L, KYAT1, NRP1, MED14,
SNAP23, PAFAH1B2, KNOP1, UBE3C, PCDH10, CIAO2B, SLC9A5, FUOM, CHMP6, MLLT11, SENP5, NDST1, RNF19A, BRIP1, ZBTB45, B4GALT2, MYO19, EFNA5, RCC2, PKN1, SCRN1, ZNF526, EIF4H, NOTCH4, EIF2B3,
RALA, CPT2, PSMG3, RCN3, TPGS2, DALRD3, LAMA2, SLC52A1, CCDC71, PUF60, ZDHHC12, ARCN1, B4GALNT4, ARHGEF28, LIMK1, TUBB, UBE2N, SCAND1, PALD1, TRNAU1AP, TM9SF1, CCZ1, COPB2, INO80C, ABCB9,
SEC61A1, SPATS2, CDKN2A, PI4K2A, PDCD1LG2, MRPL14, LCMT2, SLC35B2, SRI, SMPD4, PGM3, CDC34, TM2D2, RFXANK, NCS1, LONP1, SLC43A2, ATAD3B, LRRC59, ASF1B, SRSF3, GPT2, CEP170, HPDL, PPP1R14B,
ISG20L2, ZNF418, SNRNP200, DPCD, ABCA9, HMOX2, EVA1A, MED8, PMPCA, SEC23IP, PYCR3, LRCH1, MED17, NELFB, GUCD1, TXNRD2, MCAM, NAA30, GNB1, ANAPC5, STARD13, RAB5C, CD93, P3H1, SIRAL1,
TMEM156, CBX2, IAH1, WDR1, HMGA1, CLTC, UBTD1, SPDL1, LIMD1, DOCK4, TMEM177, HOMER3, DIAPH2, TTC13, SEMA6B, SGTB, NIPSNAP1, TIGD5, PPIF, MCRIP2, CTTN, NEK10, GAS2L3, MSH6, TENT4A,
PTRH2, ECHS1, ARHGAP18, PDGFRL, FAM168B, UQCR11, NAP1L4, SAE1, SRSF9, APH1B, ANGPT2, DIS3, MBD3, SMIM12, FGF16, TBC1D24, CTXN1, PLOD2, NUDT22, FRMD4A, RNF126, PRKACB, MYO10, CSNK1E, CAV1,
DSN1, NAA11, VPS25, TMEM165, ERCC1, GSK3A, NAT14, SNF8, SLC29A4, JAG2, DEXI, TRIM16, APLP2, FGD4, EWSR1, SLC1A1, DGUOK, GPI, GCAT, ELOB, COX7A2P2, GBX2, CCNJL, CAMK2N1, GNPNAT1,
EXOSC9, OSTF1, CAP1, GPX8, MIEF1, FIGNL1, SNAPC4, RABL6, CHCHD2, CHCHD2P9, NEDD1, HNRNPAB, TUSC3, CBX1, INTS11, ACTB, YKT6, GRAP, UQCRQ, CCNJ, DDB1, TNFRSF10D, FOCAD, NCKIPSD, ZBED4,
PKIA, CHD7, PLS3, TSPAN17, YDJC, PLEKHA8, FAH, NMRK1, SLC35F2, E2F1, CCDC188, DAB2, OXSR1, DNAH11, ULK3, CDK2AP2, SCYL1, CHCHD7, SELENOH, PLXNA3, ADD3, SCAF1, HAGHL, NHSL1, PTPRD,
DARS1, SRRM3, NECAP2, CASP6, ABCA5, PRDX5, MYDGF, CCDC85A, ATAD3C, MNAT1, SURF4, NOX4, MSTO1, JAK1, GALE, ATAD5, UROD, ADPRS, FAM20C, TTF1, SLC25A10, SYT1, MED19, NRARP, SEMA4G,
KCTD5, PRPSAP1, NDUFB7, CDK7, GFUS, RARB, ANKS6, GNL2, COPA, ECHDC2, NDUFB8, BLOC1S4, COPZ1, DCBLD1, ACSS1, PANX2, SMURF2, MRPL41, TIMM17A, FKRP, F2R, ENC1, RAB35, STX6, PGAM4,
SPTBN2, EMD, SGTA, TMEM11, FRMD6, SEC22B, DTD1, BEX3, CMTM3, RNF144A, PYCR1, HS6ST2, NT5DC2, TMEM132A, PDE7A, DNAJC5, SRP54, STUB1, PHKG2, TTYH3, CMTM7, MORF4L2, PFKP, MRPL15, RAB3B,
RPS19BP1, MEX3D, COPB1, DDA1, LOXL2, HGS, TMUB1, TRIM37, SLX4, JMJD4, BCAP29, HDAC3, ENTPD7, DAD1, EIF2S2, UACA, FIBP, ETV5, SOX12, CTSB, CTBP2, BNIP3, ERO1A, NT5DC3, FEN1,
FBXO41, PPP2CB, MAN2A1, NUMB, RTN4, SPACDR, PLCB1, MOGS, ADAMTS7, RBM15, TMEM120B, TMED4, SNX22, S1PR3, WDR90, FIGN, GPX1, RFNG, TFPT, NCDN, LRRC45, ZNF22, FJX1, CDKN2B, NTN4,
MSL3, FHOD1, KIAA1191, USP48, RPL39L, FABP5, MICA, SEC13, SLC25A32, LXN, PIGW, SFXN1, SHISA3, RAI14, KIAA1958, SPHK1, RNASEH1, UBL5, POLR2E, TUBB6, MACIR, SNRPA, TNFRSF10C, MAPRE1, XXYLT1,
AK5, ARFIP2, TPI1, CERS1, EDA, PCNX2, ARHGAP19, UXS1, SRGAP2, CMC2, LRRC20, PJA1, TRAPPC1, CXCL2, MKRN2, SNAPC2, TADA3, CFL1, MGAT4B, P4HB, SPHK2, OPN3, RHPN2, ITGB1, GIMAP8,
SEC61B, NMRAL1, MPG, GPX4, KCNC4, TBC1D4, TNPO1, OGFRL1, CXADR, PGBD1, ABCA4, CSNK1G1, ESRRA, CXCL1, MRPS17, UNC13B, CDR2, BDH1, ATP6V1A, ATG4D, TAF9, MICB, RPS7, FBXL2, GABPB1,
PRMT1, NKIRAS2, CHPF2, POLD1, KIAA0040, RAB1C, VOPP1, TRIM24

Gene list: PMC10168696-elife-81370-supp5.xlsx-both down-Unnamed 0
Study: PMC10168696
